LRRC2 (Homo sapiens): relations recorded in MSigDB transcription factor motif sets

LRRC2 has its expression controlled by GFI1; JUN; LEF1; MAX; MYC; NF1; NFE2; TP53.